mitotic spindle elongation (spindle phase three)
Saccharomyces cerevisiae S288C, Gene Ontology annotations

The cell cycle process in which the distance is lengthened between poles of the mitotic spindle during mitotic anaphase B.

Identifier: GO:0061805
Synonyms: mitotic anaphase spindle elongation; mitotic spindle elongation during anaphase; mitotic spindle elongation during mitotic anaphase
Parent terms: is a mitotic spindle organization; part of mitotic spindle elongation
Aspect: biological process
Evidence codes: IMP mutant phenotype

Genes annotated directly (1):
- CIN8 (kinesin motor protein CIN8): involved in, IMP PMID:25313961
